# columnar/cuboidal epithelial cell differentiation

Organism: Homo sapiens
Source: Harmonizome dataset GO Biological Process Annotations 2025
Set type: biological process
Association: gene-biological process associations from curated gene annotations
Measurement: association by literature curation

The process in which a relatively unspecialized cell acquires specialized features of a columnar/cuboidal epithelial cell. A columnar/cuboidal epithelial cell is a cell usually found in a two dimensional sheet with a free surface. Columnar/cuboidal epithelial cells take on the shape of a column or cube. (Gene Ontology, GO_0002065)

Genes (18):
- NPY (neuropeptide Y)
- GATA5 (GATA binding protein 5)
- GATA6 (GATA binding protein 6)
- ROS1 (ROS proto-oncogene 1, receptor tyrosine kinase)
- ENAM (enamelin)
- FGF8 (fibroblast growth factor 8)
- GATA4 (GATA binding protein 4)
- E2F4 (E2F transcription factor 4)
- SOX11 (SRY-box transcription factor 11)
- PKP1 (plakophilin 1)
- CDX2 (caudal type homeobox 2)
- TJP1 (tight junction protein 1)
- PYY (peptide YY)
- DEUP1 (deuterosome assembly protein 1)
- MCIDAS (multiciliate differentiation and DNA synthesis associated cell cycle protein)
- CCNO (cyclin O)
- SOX4 (SRY-box transcription factor 4)
- NTF4 (neurotrophin 4)

Link: http://amigo.geneontology.org/amigo/term/GO:0002065
